GO term: mating-type factor pheromone receptor activity
Species: Candida tropicalis MYA-3404
Database: Gene Ontology annotations
Description: Combining with a mating-type factor pheromone to initiate a change in cell activity.
Identifier: GO:0004932
Parent terms: is a G protein-coupled peptide receptor activity; is a pheromone receptor activity
Child terms with annotated genes: mating-type alpha-factor pheromone receptor activity (1)
Aspect: molecular function
Evidence codes: IEA electronic annotation

Genes annotated directly (2):
- STE2 (alpha-factor pheromone receptor): enables, IEA
- STE3 (Ste3p): enables, IEA
